Gene list: Mouse 109 Pvalb
Species: Mus musculus
Database: Enrichr library Allen Brain Atlas 10x scRNA 2021
Set type: marker genes of a cell type
Resource: https://portal.brain-map.org/

Up-regulated or higher (186):
Gars1, mt-Nd1, Mirg, Wbp1l, Retreg1, Gm13629, Tmem151b, Slc25a5, GM45881, Shroom2, Uqcc5, Ppip5k2, Vamp1, Lbh, Ndufa12, Mrpl12, Kcnk3, Atp5f1c, Nfyc, Manea, Mfn1, Tcp11l1, Bola3, Ubr2, Tmem127,
Fkbp3, Cerk, Aldh5a1, Lrrc4, Akt1, Ifitm10, Tm6sf1, Stambpl1, Sema4g, Gsdme, Chchd7, Dlst, Usp25, Idnk, St8sia4, Coprs, Pex5, Acsl6, Micu2, Man2a2, Dexi, BC052040, Krt222, Gabrd, Tstd3,
Dnajc15, Fmc1, Sptb, Slc39a13, Gm26691, Vps13d, Plcg1, Stard9, Gm40841, Fam199x, Ints6l, Scrt1, Ppargc1b, Snrk, Daam1, Ro60, Shtn1, Tsc22d3, Kcna1, Mrps11, Gpr176, Erbin, Ank1, Acss2, Zfp641,
Cux1, Ppp1cc, Nt5m, Rnf144b, Gprasp3, Iffo1, Kctd17, Bckdhb, Tbc1d30, Endod1, Vegfb, Ndufb11, Zfp398, Pxk, Dnajc27, Hrh3, Phlda1, Trnp1, Agpat3, Tram1, Kcnc3, Pyurf, Kansl1l, Dmac2, Pdss1,
Zfp260, Sacm1l, Rims4, Arhgef6, Arrb1, Ubxn2a, Sirt3, Hapln4, Paqr4, Timm17a, Lancl1, Ttc39b, mt-Atp6, Dock7, Stac2, Gpr83, Lekr1, Osbpl2, Rab18, Fam135a, Uqcrfs1, Manba, Grk3, Pdhb, Tmem65,
Adarb1, Ndufa11, Ankrd24, Cables2, Slc38a2, Idh3b, Fundc2, Ndufaf4, Gm9962, Auh, Iglon5, Smad1, Afap1, Far2, Itsn1, Ankrd29, Vwa8, Osbpl9, Amigo1, Uqcc1, Gm17276, Kcnk1, Hcn2, Fez1, Laptm4b,
GM28285, Mypop, Etfa, Afg1l, Yes1, Stk38, Plekhh2, Ankrd34b, Ndufv2, Ldhb, Eml2, Cited2, Dennd5a, Man1c1, mt-Co2, Depdc5, Supt3, Eef1e1, Lgi2, Zfp385a, Pacsin2, Ndufaf2, mt-Nd2, Kazn, Fgf9,
Lrch1, Armcx3, Lrrtm2, Bcat1, Borcs6, Gm26782, Cnih4, Nfkb1, mt-Co1, Mtif2, Mosmo

Down-regulated or lower (28):
Cplx2, Scn3a, Lgi1, Smim48, Gpm6b, Ctxn1, 5730522E02Rik, Lingo2, Cacna2d3, Rbfox3, Marcks, Pcsk2, Snca, Kcnd3, Bcl11a, Caln1, Camk2a, GM26848, Grid1, Gas7, Enc1, Kcnd2, Dscam, Pde4b, Grm7,
Prkcg, Epha5, Grin2a
